Gene set: PMC5683310 F2
Species: Homo sapiens
Database: Enrichr library PFOCR Pathways 2023
Study: PMC5683310
Set type: genes read from a pathway figure of a published paper
Resource: https://pfocr.wikipathways.org/

Genes (21):
KLF4 PKP1 MYOG SPINK5 HOMER3 CTBP2 KDM1A MYBPH ECM1 HDAC1 PPARG FLG RBBP8 KLF5 CTBP1 RCOR1 CDSN ZNF750 PPL MYOM2 MYL4
